Relations of Homo sapiens PSMC3 in curated interaction databases, through Pathway Commons

PSMC3 interacts with AAR2 (BioGRID) [PMID 28515276]; ABRAXAS2 (IntAct) [PMID 19214193]; ACACA (BioGRID) [PMID 35831314]; ACBD3 (BioGRID) [PMID 35831314]; ACBD5 (BioGRID) [PMID 34079125]; ACLY (BioGRID) [PMID 35831314]; ACTC1 (BioGRID) [PMID 30890647]; ADRM1 (IntAct/BioGRID/HPRD) [PMID 16990800, 22863883, 24811749, 26186194, 26344197, 27114451 and 3 more]; AGO2 (BioGRID) [PMID 36528617]; AGR2 (BioGRID) [PMID 30575818]; AHCY (BioGRID) [PMID 35831314]; AHR (BioGRID) [PMID 17392787]; AKIRIN2 (BioGRID) [PMID 34711951]; ALDH1L1 (BioGRID) [PMID 29979702]; AMBRA1 (BioGRID) [PMID 25499913]; AMOTL2 (IntAct/BioGRID) [PMID 24255178, 25416956, 32296183]; ANAPC2 (BioGRID) [PMID 33961781]; ANG (IntAct) [PMID 28777577]; ANKRD55 (BioGRID) [PMID 31620119]; ANKZF1 (BioGRID) [PMID 35271311]; APP (IntAct) [PMID 32814053]; AR (BioGRID) [PMID 19325002, 32814769]; ARHGEF1 (IntAct/BioGRID) [PMID 26186194, 28514442, 33961781]; ASB11 (BioGRID) [PMID 24337577]; ASXL1 (BioGRID) [PMID 32683582].
PSMC3 interacts with ATG16L1 (IntAct/BioGRID) [PMID 26186194, 28514442, 33961781, 37689310]; ATP1A1 (BioGRID) [PMID 35681168]; ATXN1 (IntAct/BioGRID/HPRD) [PMID 16713569, 32814053]; ATXN3 (BioGRID) [PMID 30455355]; AURKB (BioGRID) [PMID 31586073]; BABAM1 (IntAct) [PMID 19214193]; BAG1 (BioGRID) [PMID 33961781]; BAG3 (BioGRID) [PMID 23824909]; BAP1 (BioGRID) [PMID 35446349]; BASP1 (BioGRID) [PMID 26344197]; BAX (BioGRID) [PMID 20431057]; BIRC3 (BioGRID) [PMID 30948266]; BMAL1 (BioGRID) [PMID 29871923]; BORCS6 (BioGRID) [PMID 34079125]; BRCA1 (BioGRID) [PMID 26831064]; BRD4 (BioGRID) [PMID 35987950]; BRD7 (BioGRID) [PMID 30940648]; CAD (BioGRID) [PMID 26344197]; CAPN3 (IntAct/BioGRID) [PMID 23414517]; CCAR2 (BioGRID) [PMID 35831314]; CCDC40 (IntAct/BioGRID) [PMID 28514442, 33961781]; CCDC74A (BioGRID) [PMID 33961781]; CCDC74B (IntAct/BioGRID) [PMID 26186194, 28514442, 33961781]; CCDC92 (IntAct/BioGRID) [PMID 26186194, 28514442, 33961781]; CCDC93 (IntAct/BioGRID) [PMID 26496610].
PSMC3 interacts with CCND2 (BioGRID) [PMID 27371349]; CCNF (BioGRID) [PMID 36114006]; CDC5L (IntAct/BioGRID) [PMID 20467437]; CDKN2A (BIND/BioGRID/HPRD) [PMID 14665636, 17334400]; CDKN3 (BioGRID) [PMID 28675297]; CEP63 (IntAct) [PMID 35709258]; CFTR (IntAct/BioGRID) [PMID 26618866, 31324722, 36012204]; CHD8 (IntAct/BioGRID) [PMID 26186194, 28514442, 33961781]; CIITA (BioGRID) [PMID 20351748]; CIT (BioGRID) [PMID 31586073]; CKMT1A (IntAct/BioGRID) [PMID 32296183]; CKMT1B (IntAct/BioGRID) [PMID 32296183]; CLEC14A (BioGRID) [PMID 23979707]; COLGALT1 (BioGRID) [PMID 35831314]; COPS2 (IntAct/BioGRID) [PMID 19214193, 19535905]; COPS3 (IntAct) [PMID 19214193]; COPS4 (IntAct) [PMID 19214193]; COPS5 (IntAct) [PMID 19214193]; COPS6 (IntAct) [PMID 19214193]; COPS7A (IntAct) [PMID 19214193]; COPS8 (IntAct) [PMID 19214193]; CPE (BioGRID) [PMID 35271311]; CRY2 (BioGRID) [PMID 25756610]; CTNNB1 (BioGRID) [PMID 27684187]; CUL3 (BioGRID) [PMID 35563538].
PSMC3 interacts with CXXC1 (IntAct/BioGRID) [PMID 26186194, 28514442, 33961781]; CYLD (BioGRID) [PMID 27591049]; CYP2C9 (BioGRID) [PMID 34079125]; DCLRE1B (HPRD) [PMID 16990800]; DCTN1 (IntAct) [PMID 32814053]; DDB1 (IntAct) [PMID 19214193]; DDI1 (BioGRID) [PMID 27114451]; DDI2 (BioGRID) [PMID 27114451]; DESI1 (BioGRID) [PMID 29666234]; DHRS9 (HPRD) [PMID 14743216, 16990800]; DIAPH1 (BioGRID) [PMID 26186194]; DIRAS3 (BioGRID) [PMID 34079125]; DLD (IntAct/BioGRID) [PMID 29128334]; DNAJB11 (BioGRID) [PMID 35831314]; DNM1L (IntAct/BioGRID) [PMID 29128334]; DPY30 (IntAct/BioGRID) [PMID 32296183]; DR1 (BioGRID) [PMID 26186194]; DUSP15 (IntAct/BioGRID) [PMID 28330616]; DUSP4 (IntAct/BioGRID) [PMID 28675297, 31980649]; E2F6 (IntAct/BioGRID) [PMID 26186194, 28514442, 33961781]; ECD (BioGRID) [PMID 22939629]; ECPAS (IntAct/BioGRID) [PMID 24811749, 28821611, 35271311]; EFTUD2 (BioGRID) [PMID 28515276]; EGLN3 (BioGRID) [PMID 26972000]; EIF2AK4 (IntAct/BioGRID) [PMID 28514442, 33961781].
PSMC3 interacts with EIF2D (IntAct/BioGRID) [PMID 26186194, 28514442, 33961781]; EIF4E (BioGRID) [PMID 35831314]; EIF4G1 (BioGRID) [PMID 26186194, 35831314]; EIF4G3 (BioGRID) [PMID 26186194, 35831314]; ELF2 (IntAct/BioGRID) [PMID 26186194, 28514442, 33961781]; ELOC (HPRD) [PMID 16990800]; EMC4 (BioGRID) [PMID 27342126]; EPAS1 (BioGRID) [PMID 14556007]; EPM2A (BioGRID) [PMID 26493215]; ERBB2 (IntAct/BioGRID) [PMID 31980649]; ESR2 (BioGRID) [PMID 29509190]; EYA3 (BioGRID) [PMID 28675297]; EZH2 (BioGRID) [PMID 36517590]; F2RL1 (IntAct/BioGRID) [PMID 28298427]; FAM117B (IntAct/BioGRID) [PMID 26186194, 28514442, 33961781]; FAM83D (IntAct/BioGRID) [PMID 26186194, 28514442, 33961781]; FASN (BioGRID) [PMID 35831314]; FBXO25 (BioGRID) [PMID 20473970]; FBXO28 (IntAct/BioGRID) [PMID 26186194, 28514442, 32296183, 33961781]; FBXO6 (BioGRID) [PMID 22268729]; FDPS (BioGRID) [PMID 35831314]; FGF11 (BioGRID) [PMID 28027390]; FKBP8 (BioGRID) [PMID 17573772]; FLYWCH2 (IntAct/BioGRID) [PMID 26186194, 28514442, 33961781]; FMR1 (IntAct) [PMID 31413325].
PSMC3 interacts with FOSL1 (BioGRID) [PMID 21874050]; FXR1 (IntAct/BioGRID) [PMID 21653829]; FZR1 (BioGRID) [PMID 33306668]; GABARAPL1 (IntAct) [PMID 20562859]; GADD45A (BioGRID) [PMID 21988832]; GAPVD1 (BioGRID) [PMID 35831314]; GARS1 (IntAct/BioGRID) [PMID 26186194, 28514442, 33961781]; GH1 (IntAct) [PMID 17353931]; GLI2 (IntAct/BioGRID) [PMID 35140242]; GOLGA4 (BioGRID) [PMID 35831314]; GOPC (BioGRID) [PMID 35831314]; GTF2F1 (IntAct/BioGRID) [PMID 26186194, 28514442, 33961781]; HDAC1 (BioGRID) [PMID 35831314]; HEXIM1 (BioGRID) [PMID 29845934]; HIF1A (BioGRID/HPRD) [PMID 14556007]; HIF1AN (BioGRID) [PMID 26972000]; HMGN5 (BioGRID) [PMID 35271311]; HSP90AB1 (BioGRID) [PMID 35831314]; HSPA1A (BioGRID) [PMID 35831314]; HSPA1B (BioGRID) [PMID 35831314]; HSPA7 (BioGRID) [PMID 35831314]; HSPH1 (BioGRID) [PMID 35831314]; HTR1E (IntAct/BioGRID) [PMID 17353931]; HTRA2 (IntAct) [PMID 32814053]; HTT (IntAct) [PMID 32814053].
PSMC3 interacts with HUWE1 (IntAct/BioGRID) [PMID 19214193, 25147182]; IFI16 (BioGRID) [PMID 31665637]; INSIG1 (BioGRID) [PMID 19815544]; INSIG2 (BioGRID) [PMID 19815544]; INTU (IntAct/BioGRID) [PMID 27173435]; IRF2 (IntAct/BioGRID) [PMID 30833792]; ISG15 (BioGRID) [PMID 34599178]; ITPR2 (BioGRID) [PMID 26186194]; JKAMP (BioGRID) [PMID 19269966, 23798571]; JUN (IntAct) [PMID 25609649]; KAT14 (IntAct/BioGRID) [PMID 26186194, 28514442, 33961781]; KCNK3 (IntAct) [PMID 36012204]; KCNQ1 (HPRD) [PMID 14743216]; KDM1A (BioGRID) [PMID 25416956]; KDM6B (BioGRID) [PMID 30224337]; KHDRBS1 (BioGRID) [PMID 35831314]; KIF14 (BioGRID) [PMID 31586073]; KIF1A (IntAct/BioGRID) [PMID 26186194, 28514442, 33961781]; KIF1B (IntAct/BioGRID) [PMID 26186194, 28514442]; KIF23 (BioGRID) [PMID 31586073]; KIF5B (BioGRID) [PMID 35831314]; KLC1 (BioGRID) [PMID 35831314]; KLF15 (IntAct/BioGRID) [PMID 35140242]; KLF16 (IntAct/BioGRID) [PMID 35140242]; KLF8 (IntAct/BioGRID) [PMID 35140242].
PSMC3 interacts with KRAS (BioGRID) [PMID 27684187]; KRT18 (BioGRID) [PMID 35831314]; KRT8 (BioGRID) [PMID 34079125]; KXD1 (IntAct/BioGRID) [PMID 26186194, 28514442, 33961781]; L3MBTL1 (IntAct/BioGRID) [PMID 27705803]; L3MBTL2 (IntAct/BioGRID) [PMID 26186194, 28514442, 33961781]; LARP7 (BioGRID) [PMID 29845934]; LATS1 (BioGRID) [PMID 35941108]; LIMA1 (BioGRID) [PMID 35831314]; LIN54 (IntAct/BioGRID) [PMID 26186194, 28514442, 33961781]; LMBR1L (BioGRID) [PMID 31073040]; LRIF1 (IntAct/BioGRID) [PMID 26186194, 28514442, 33961781]; LRPPRC (BioGRID) [PMID 35831314]; LRRFIP2 (BioGRID) [PMID 35831314]; LRRK2 (IntAct) [PMID 31046837]; MAF (BioGRID) [PMID 32842143]; MALAT1 (BioGRID) [PMID 28973437]; MAP1B (BioGRID) [PMID 35777956]; MAP3K5 (BioGRID) [PMID 20843792]; MAP3K7 (IntAct/BioGRID) [PMID 26186194, 28514442, 33961781]; MAPK6 (IntAct/BioGRID) [PMID 26972000]; MAPT (IntAct) [PMID 26269332, 32812023, 35063084]; MARK4 (IntAct/BioGRID) [PMID 28514442]; MAVS (IntAct/BioGRID) [PMID 26186194, 28514442]; MBD2 (BioGRID) [PMID 35831314].
PSMC3 interacts with MBIP (IntAct/BioGRID) [PMID 26186194, 28514442, 33961781]; MDM2 (BioGRID) [PMID 20479273, 22659184]; MEPCE (BioGRID) [PMID 29845934]; METTL3 (IntAct/BioGRID) [PMID 29507755]; MEX3D (IntAct/BioGRID) [PMID 28514442]; MFN2 (BioGRID) [PMID 32877691]; MGA (IntAct/BioGRID) [PMID 26186194, 28514442, 33961781]; MOB3C (BioGRID) [PMID 37536630]; MOV10 (BioGRID) [PMID 22658674]; MPRIP (IntAct/BioGRID) [PMID 26186194, 28514442, 33961781]; MSH6 (HPRD) [PMID 16990800]; MSN (BioGRID) [PMID 35831314]; MTCH1 (BioGRID) [PMID 26344197]; MTSS1 (BioGRID) [PMID 35122005]; MYC (IntAct/BioGRID) [PMID 17314511, 21988832, 29467282, 36424410]; MYH10 (BioGRID) [PMID 35831314]; NAA15 (BioGRID) [PMID 26344197]; NAP1L1 (HPRD) [PMID 16990800]; NAPA (BioGRID) [PMID 35831314]; NCAPD2 (BioGRID) [PMID 35831314]; NCKAP1 (BioGRID) [PMID 35831314]; NDRG1 (IntAct/BioGRID/HPRD) [PMID 17220478]; NDUFAB1 (IntAct/BioGRID) [PMID 32296183]; NEDD1 (IntAct/BioGRID) [PMID 26186194, 28514442]; NEK2 (BioGRID) [PMID 29863498].
PSMC3 interacts with NFKB1 (IntAct) [PMID 25609649]; NFRKB (IntAct/BioGRID) [PMID 26186194, 28514442, 33961781]; NFX1 (BioGRID) [PMID 31059266]; NINL (BioGRID) [PMID 26485645]; NKX2-1 (BioGRID) [PMID 28192407]; NOS2 (BioGRID) [PMID 23438482]; NPC1 (BioGRID) [PMID 33144569]; NR2C2 (BioGRID) [PMID 30463901]; NTRK1 (BioGRID) [PMID 25921289]; NUPR1 (BioGRID) [PMID 32780723]; NXF1 (BioGRID) [PMID 22658674]; OGT (BioGRID) [PMID 32994395]; P2RY6 (IntAct/BioGRID) [PMID 30833792]; PAAF1 (IntAct/BioGRID) [PMID 15831487, 17353931, 19214193, 33961781, 35271311, 35831314]; PAK2 (BioGRID) [PMID 35831314]; PARD3 (IntAct/BioGRID) [PMID 26186194, 28514442, 33961781]; PDCD4 (BioGRID) [PMID 35831314]; PELO (HPRD) [PMID 16990800]; PEX6 (IntAct/BioGRID) [PMID 26186194, 28514442, 33961781]; PHB2 (BioGRID) [PMID 26344197]; PHF19 (IntAct/BioGRID) [PMID 28514442]; PIK3R1 (BioGRID) [PMID 26839216]; PKHD1 (BioGRID) [PMID 26186194, 28514442, 33961781]; PLEKHA4 (BioGRID) [PMID 31091453]; PLS3 (BioGRID) [PMID 35831314].
PSMC3 interacts with PML (BioGRID) [PMID 34795231]; PMS1 (IntAct/BioGRID) [PMID 26186194, 28514442]; PMS2 (BioGRID) [PMID 17148452]; PNN (BioGRID) [PMID 26186194]; POMP (BioGRID) [PMID 26344197]; PPP2CB (BioGRID) [PMID 35831314]; PPP2R1A (BioGRID) [PMID 35831314]; PPP2R2A (BioGRID) [PMID 35831314]; PRIM1 (BioGRID) [PMID 35831314]; PRKAB1 (IntAct) [PMID 17353931]; PRKN (BioGRID) [PMID 20810900, 23503661, 35256949, 35509820, 35987950]; PRNP (BioGRID) [PMID 36543142]; PSEN1 (IntAct/BioGRID) [PMID 25959826]; PSMA1 (IntAct/BioGRID) [PMID 19490896, 22939629, 26344197, 27342858, 29636472, 30254168 and 3 more]; PSMA2 (IntAct/BioGRID/HPRD) [PMID 16990800, 19193609, 22939629, 26344197, 27342858, 29636472 and 4 more]; PSMA3 (IntAct/BioGRID/HPRD) [PMID 11139393, 16990800, 22079093, 22939629, 26344197, 27342858 and 4 more]; PSMA4 (IntAct/BioGRID) [PMID 26344197, 27342858, 29636472, 30479383, 35271311, 35831314]; PSMA5 (IntAct/BioGRID/HPRD) [PMID 16990800, 22939629, 26344197, 27342858, 29636472, 30479383 and 2 more]; PSMA6 (IntAct/BioGRID/HPRD) [PMID 16990800, 22939629, 26344197, 27342858, 29636472, 30479383 and 2 more]; PSMA7 (IntAct/BioGRID/HPRD) [PMID 16990800, 19214193, 22939629, 26344197, 27342858, 29636472 and 3 more]; PSMA8 (BioGRID) [PMID 22939629, 26344197]; PSMB1 (IntAct/BioGRID/HPRD) [PMID 16990800, 22939629, 26344197, 27342858, 29636472, 30479383 and 2 more]; PSMB2 (IntAct/BioGRID) [PMID 22939629, 26344197, 27342858, 29636472, 30479383, 35271311 and 1 more]; PSMB3 (IntAct/BioGRID) [PMID 22939629, 26344197, 27342858, 28514442, 29636472, 30479383 and 3 more]; PSMB4 (IntAct/BioGRID) [PMID 22939629, 26344197, 27342858, 29636472, 30479383, 35271311 and 1 more].
PSMC3 interacts with PSMB5 (IntAct/BioGRID/HPRD) [PMID 14743216, 21628461, 22939629, 26344197, 27342858, 29636472 and 3 more]; PSMB6 (IntAct/BioGRID) [PMID 22939629, 26344197, 27342858, 29636472, 30479383, 35271311 and 1 more]; PSMB7 (IntAct/BioGRID/HPRD) [PMID 16990800, 22939629, 26344197, 27342858, 29636472, 30479383 and 3 more]; PSMB8 (BioGRID) [PMID 22939629, 26344197, 35831314]; PSMB9 (IntAct/BioGRID) [PMID 26186194, 28514442, 33961781]; PSMC1 (IntAct/BioGRID/HPRD) [PMID 14743216, 16990800, 19214193, 19490896, 21628461, 22275368 and 13 more]; PSMC2 (IntAct/BioGRID/HPRD) [PMID 9464850, 14743216, 16990800, 19214193, 19490896, 21628461 and 14 more]; PSMC3IP (BioGRID/HPRD) [PMID 9345291, 19325002]; PSMC4 (IntAct/BioGRID/HPRD) [PMID 8419915, 11463857, 16990800, 17353931, 19214193, 19490896 and 14 more]; PSMC5 (IntAct/BioGRID/HPRD) [PMID 11463857, 16990800, 19214193, 19490896, 20431057, 20810900 and 13 more]; PSMC6 (IntAct/BioGRID/HPRD) [PMID 16990800, 19490896, 22275368, 22863883, 22939629, 24811749 and 12 more]; PSMD1 (IntAct/BioGRID) [PMID 19214193, 19490896, 22275368, 22863883, 22939629, 26186194 and 7 more]; PSMD10 (IntAct/BioGRID) [PMID 17353931, 19214193, 19490896, 22939629, 26186194, 26344197 and 3 more]; PSMD11 (IntAct/BioGRID/HPRD) [PMID 16990800, 19214193, 22939629, 24811749, 26186194, 26344197 and 5 more]; PSMD12 (IntAct/BioGRID/HPRD) [PMID 14743216, 16990800, 19214193, 22939629, 24811749, 26186194 and 8 more]; PSMD13 (IntAct/BioGRID/HPRD) [PMID 14743216, 16990800, 17353931, 22863883, 22939629, 24811749 and 6 more]; PSMD14 (IntAct/BioGRID) [PMID 17323924, 19214193, 22863883, 22939629, 24743594, 24811749 and 10 more]; PSMD2 (IntAct/BioGRID/HPRD) [PMID 16990800, 19214193, 19490896, 22275368, 22863883, 22939629 and 8 more]; PSMD3 (IntAct/BioGRID) [PMID 19214193, 22863883, 22939629, 24811749, 26344197, 29636472 and 4 more]; PSMD4 (IntAct/BioGRID/HPRD) [PMID 16990800, 22939629, 24811749, 26344197, 27114451, 28292943 and 5 more]; PSMD5 (IntAct/BioGRID) [PMID 19214193, 19490896, 26344197, 28514442, 33961781, 35831314]; PSMD6 (IntAct/BioGRID/HPRD) [PMID 14743216, 16990800, 17353931, 19214193, 22275368, 22939629 and 9 more]; PSMD7 (IntAct/BioGRID/HPRD) [PMID 14743216, 19214193, 19490896, 19615732, 22939629, 24811749 and 8 more]; PSMD8 (IntAct/BioGRID) [PMID 21628461, 22275368, 22939629, 24811749, 26344197, 29636472 and 3 more]; PSMD9 (IntAct/BioGRID) [PMID 19490896, 25416956, 26186194, 26344197, 28292943, 28514442 and 5 more].
PSMC3 interacts with PSME1 (BioGRID) [PMID 35271311, 35831314]; PSME2 (BioGRID) [PMID 35271311, 35831314]; PSME3 (IntAct) [PMID 24811749]; PSME4 (BioGRID) [PMID 35271311]; PSMF1 (BioGRID) [PMID 35271311]; PSMG1 (BioGRID) [PMID 35271311]; PSMG2 (BioGRID) [PMID 26344197]; PSMG3 (BioGRID) [PMID 35271311]; PTCH1 (BioGRID) [PMID 26885983]; PTPN11 (BioGRID) [PMID 28675297]; PTPN2 (BioGRID) [PMID 28675297]; PTPRO (BioGRID) [PMID 28675297]; PXMP2 (BioGRID) [PMID 34079125]; RAD23A (BioGRID/HPRD) [PMID 16990800, 19013454]; RAD23B (BioGRID/HPRD) [PMID 16990800, 27114451]; RAI14 (IntAct/BioGRID) [PMID 26186194, 28514442, 33961781]; RANBP9 (BioGRID) [PMID 22939629]; RASSF7 (IntAct/BioGRID) [PMID 26186194, 28514442, 33961781]; RB1CC1 (BioGRID) [PMID 34226595]; RBM39 (BioGRID) [PMID 28302793]; RC3H1 (BioGRID) [PMID 26170170]; RCL1 (HPRD) [PMID 16990800]; RECQL4 (BioGRID) [PMID 29229926]; RFC2 (BioGRID) [PMID 26344197]; RITA1 (BioGRID) [PMID 35701858].
PSMC3 interacts with RNASEH2C (IntAct/BioGRID) [PMID 26186194, 28514442, 33961781]; RNF185 (BioGRID) [PMID 17558393]; RNF2 (BioGRID) [PMID 26186194]; RNF20 (IntAct) [PMID 19214193]; RNF40 (IntAct/BioGRID) [PMID 30021884]; RNH1 (BioGRID) [PMID 35831314]; RPL23 (IntAct/BioGRID) [PMID 26186194, 28514442, 33961781]; RPN1 (IntAct/BioGRID) [PMID 24811749, 26344197]; RPN2 (IntAct) [PMID 24811749]; RPS27A (BioGRID) [PMID 35271311]; RPS6KB2 (BioGRID) [PMID 25324306]; RUFY1 (BioGRID) [PMID 36282215]; RUVBL1 (BioGRID) [PMID 22939629, 35831314]; RUVBL2 (BioGRID) [PMID 35831314]; RYBP (IntAct) [PMID 34316702]; S100A6 (BioGRID) [PMID 33961781]; SART1 (BioGRID) [PMID 35831314]; SCML1 (IntAct/BioGRID) [PMID 28514442]; SEM1 (IntAct/BioGRID) [PMID 16239144, 24811749, 28396413, 30479383, 35271311]; SERF2 (HPRD) [PMID 14743216, 16990800]; SHMT2 (BioGRID) [PMID 22658674]; SIRT7 (BioGRID) [PMID 22586326]; SLC16A11 (IntAct) [PMID 28666119]; SLC4A1AP (BioGRID) [PMID 35831314]; SLMAP (IntAct/BioGRID) [PMID 26186194, 28514442].
PSMC3 interacts with SMC2 (BioGRID) [PMID 35831314]; SMC4 (BioGRID) [PMID 35831314]; SMURF1 (BioGRID) [PMID 34662580]; SNAI1 (BioGRID) [PMID 29331416]; SNCA (IntAct/BioGRID) [PMID 12551928, 15591046, 32814053]; SND1 (BioGRID) [PMID 33961781]; SNRNP200 (IntAct) [PMID 24811749]; SNW1 (IntAct/BioGRID) [PMID 20467437]; SOD1 (IntAct) [PMID 32814053]; SOX2 (BioGRID) [PMID 34732716]; SPAG9 (BioGRID) [PMID 35831314]; SPATS2 (IntAct/BioGRID) [PMID 26186194, 28514442, 33961781]; SPRTN (BioGRID) [PMID 33567341]; SQSTM1 (BioGRID) [PMID 33545068]; STAT1 (BioGRID) [PMID 19853614]; STAT5B (IntAct/BioGRID) [PMID 35140242]; STIP1 (BioGRID) [PMID 22939629, 33239621]; STKLD1 (BioGRID) [PMID 26186194, 28514442, 33961781]; STX11 (IntAct/BioGRID/HPRD) [PMID 16169070]; SUMO2 (BioGRID) [PMID 32786267]; SWSAP1 (IntAct) [PMID 31665741]; SYN2 (BioGRID) [PMID 11032911]; TAB1 (IntAct/BioGRID) [PMID 28514442]; TADA2A (IntAct/BioGRID) [PMID 26186194, 28514442, 33961781]; TADA3 (BioGRID) [PMID 33961781].
PSMC3 interacts with TBC1D2B (IntAct/BioGRID) [PMID 26186194, 28514442, 33961781]; TGFB1 (BioGRID) [PMID 27684187]; TIPARP (BioGRID) [PMID 35439318]; TMEM31 (BioGRID) [PMID 33961781]; TMEM67 (IntAct/BioGRID) [PMID 26638075]; TNIP2 (BioGRID) [PMID 27609421]; TP53 (BioGRID) [PMID 20479273]; TP53BP1 (IntAct/BioGRID) [PMID 29656893]; TPD52L1 (IntAct/BioGRID) [PMID 26186194, 28514442, 33961781]; TRAF4 (IntAct/BioGRID) [PMID 16969126, 26186194, 28514442, 32296183, 33961781]; TRAF6 (IntAct/DIP/BioGRID/HPRD) [PMID 14743216]; TRIM14 (BioGRID) [PMID 29053956]; TRIM28 (BioGRID) [PMID 29955894]; TRIM67 (BioGRID) [PMID 36215168]; TRIOBP (BioGRID) [PMID 33961781]; TRMO (IntAct/BioGRID) [PMID 26186194, 28514442, 33961781]; TSEN15 (IntAct/BioGRID) [PMID 26186194, 28514442, 33961781]; TSR3 (IntAct/BioGRID) [PMID 26186194, 28514442]; TXNL1 (BioGRID) [PMID 19349277, 28292943]; TXNRD2 (BioGRID) [PMID 11463857]; UBB (IntAct) [PMID 30479383]; UBC (BioGRID) [PMID 16196087, 24743594, 28190767, 33141564]; UBD (BioGRID) [PMID 22072791]; UBE2I (BioGRID) [PMID 17709345]; UBE2M (BioGRID) [PMID 28581483].
PSMC3 interacts with UBE2Q1 (BioGRID) [PMID 35831314]; UBE3A (BioGRID) [PMID 22645313, 24743594, 29426014, 30257870]; UBE3C (BioGRID) [PMID 35271311]; UBFD1 (BioGRID) [PMID 22939629]; UBLCP1 (IntAct/BioGRID) [PMID 27880917]; UBQLN1 (BioGRID) [PMID 27114451]; UBQLN2 (IntAct/BioGRID) [PMID 24811749, 27114451, 30442662]; UBQLN4 (BioGRID) [PMID 29666234]; UBXN1 (IntAct/BioGRID) [PMID 26186194, 28514442, 33961781]; UCHL5 (IntAct/BioGRID) [PMID 18922472, 19490896, 19615732, 22863883, 26186194, 28514442 and 3 more]; UFL1 (BioGRID) [PMID 32807901]; UNC93B1 (IntAct/BioGRID) [PMID 30833792]; USP14 (IntAct/BioGRID) [PMID 19615732, 22939629, 26344197, 30425250, 31740976, 31901637 and 1 more]; USP9Y (IntAct) [PMID 19214193]; VCP (BioGRID) [PMID 35831314]; VHL (BioGRID/HPRD) [PMID 14556007]; VIRMA (BioGRID) [PMID 29507755]; VTA1 (BioGRID) [PMID 35831314]; WARS1 (BioGRID) [PMID 35831314]; WASF2 (BioGRID) [PMID 35831314]; WDR5 (BioGRID) [PMID 33022573]; WNK2 (BioGRID) [PMID 26186194]; WWOX (BioGRID) [PMID 30619736]; YAP1 (BioGRID) [PMID 27684187]; YEATS2 (IntAct/BioGRID) [PMID 26186194, 28514442, 33961781].
PSMC3 interacts with YWHAH (BioGRID) [PMID 35831314]; ZBTB38 (BioGRID) [PMID 29490077]; ZFAND2A (BioGRID) [PMID 33961781]; ZFAND2B (IntAct/BioGRID) [PMID 26186194, 28514442, 33961781]; ZFYVE16 (BioGRID) [PMID 22939629]; ZNF598 (BioGRID) [PMID 28685749]; ZRANB1 (BioGRID) [PMID 35944360]; ZZZ3 (IntAct/BioGRID) [PMID 26186194, 28514442, 33961781].
PSMC3 is in a complex with ADRM1 (IntAct) [PMID 14681455, 19489727, 29636472]; BACH1 (CORUM) [PMID 16101586]; ERCC3 (CORUM) [PMID 16101586]; GJB6 (CORUM) [PMID 16101586]; HIF1A (CORUM) [PMID 14556007]; KLF10 (CORUM) [PMID 16101586]; MXI1 (CORUM) [PMID 16101586]; PSMA1 (IntAct/CORUM) [PMID 11676531, 11812135, 14681455, 19489727, 29636472]; PSMA2 (IntAct/CORUM) [PMID 11676531, 11812135, 14681455, 19489727, 29636472]; PSMA3 (IntAct/CORUM) [PMID 11676531, 11812135, 14681455, 19489727, 29636472]; PSMA4 (IntAct/CORUM) [PMID 11676531, 11812135, 14681455, 19489727, 29636472]; PSMA5 (IntAct/CORUM) [PMID 11676531, 11812135, 14681455, 19489727, 29636472]; PSMA6 (IntAct/CORUM) [PMID 11676531, 11812135, 14681455, 19489727, 29636472]; PSMA7 (IntAct/CORUM) [PMID 11676531, 11812135, 14681455, 19489727, 29636472]; PSMB1 (IntAct/CORUM) [PMID 11676531, 11812135, 14681455, 19489727, 29636472]; PSMB2 (IntAct/CORUM) [PMID 11676531, 11812135, 14681455, 19489727, 29636472]; PSMB3 (IntAct/CORUM) [PMID 11676531, 11812135, 14681455, 19489727, 29636472]; PSMB4 (IntAct/CORUM) [PMID 11676531, 11812135, 14681455, 19489727, 29636472]; PSMB5 (IntAct/CORUM) [PMID 11676531, 11812135, 14681455, 19489727, 29636472]; PSMB6 (IntAct/CORUM) [PMID 11676531, 11812135, 14681455, 19489727, 29636472]; PSMB7 (IntAct/CORUM) [PMID 11676531, 11812135, 14681455, 19489727, 29636472]; PSMC1 (IntAct/CORUM) [PMID 9148964, 11676531, 11812135, 14681455, 19489727, 29636472]; PSMC2 (IntAct/CORUM) [PMID 9148964, 11676531, 11812135, 14681455, 19489727, 29636472]; PSMC4 (IntAct/CORUM) [PMID 9148964, 11676531, 11812135, 14681455, 19489727, 29636472]; PSMC5 (IntAct/CORUM) [PMID 9148964, 11676531, 11812135, 14681455, 19489727, 29636472].
PSMC3 is in a complex with PSMC6 (IntAct/CORUM) [PMID 9148964, 11676531, 11812135, 14681455, 19489727, 29636472]; PSMD1 (IntAct/CORUM) [PMID 9148964, 11676531, 14681455, 19489727, 29636472]; PSMD10 (CORUM) [PMID 9148964, 11676531]; PSMD11 (IntAct/CORUM) [PMID 9148964, 11676531, 14681455, 19489727, 29636472]; PSMD12 (IntAct/CORUM) [PMID 9148964, 11676531, 14681455, 19489727, 29636472]; PSMD13 (IntAct/CORUM) [PMID 9148964, 11676531, 11812135, 14681455, 19489727, 29636472]; PSMD14 (IntAct/CORUM) [PMID 9148964, 11676531, 14681455, 19489727, 29636472]; PSMD2 (IntAct/CORUM) [PMID 9148964, 11676531, 14681455, 19489727, 29636472]; PSMD3 (IntAct/CORUM) [PMID 9148964, 11676531, 14681455, 19489727, 29636472]; PSMD4 (IntAct/CORUM) [PMID 9148964, 11676531, 11812135, 14681455, 19489727, 29636472]; PSMD5 (CORUM) [PMID 9148964, 11676531]; PSMD6 (IntAct/CORUM) [PMID 9148964, 11676531, 14681455, 19489727, 29636472]; PSMD7 (IntAct/CORUM) [PMID 9148964, 11676531, 14681455, 19489727, 29636472]; PSMD8 (IntAct/CORUM) [PMID 9148964, 11676531, 14681455, 19489727, 29636472]; PSMD9 (CORUM) [PMID 9148964, 11676531]; PSME1 (CORUM) [PMID 11676531]; PSME2 (CORUM) [PMID 11676531]; SEM1 (IntAct) [PMID 14681455, 19489727, 29636472]; SMAD9 (CORUM) [PMID 16101586]; TGFBI (CORUM) [PMID 16101586]; VHL (CORUM) [PMID 14556007].